TG(14:0/18:3(6Z,9Z,12Z)/18:3(9Z,12Z,15Z))
Homo sapiens, Harmonizome dataset HMDB Metabolites of Enzymes

Link: http://www.hmdb.ca/metabolites/HMDB42564
Set type: metabolite
Association: protein-metabolite associations by manual literature curation
Measurement: association by literature curation

Genes (34):
APOA1, APOA4, APOA5, APOB, APOC3, APOE, CD36, CEL, CES1, CETP, CPT1A, CPT1B, CPT2, DGAT1, DGAT2, LIPA, LIPC, LIPE, LIPF, LIPG, LPL, MGLL, MOGAT1, MOGAT2, MOGAT3,
MTTP, P4HB, PLB1, PNLIP, PNLIPRP1, PNLIPRP2, PNPLA3, PNPLA4, SLC27A1
